atrial septum development
Rattus norvegicus, Gene Ontology annotations

The progression of the atrial septum over time, from its initial formation to the mature structure.

Identifier: GO:0003283
Parent terms: is a cardiac septum development; part of cardiac atrium development
Child terms with annotated genes: septum primum development (6); septum secundum development (3); atrial septum morphogenesis (17)
Aspect: biological process
Evidence codes: IEA electronic annotation; ISO sequence orthology

Genes annotated directly (4):
- Mdm4 (MDM4 regulator of p53): acts upstream of or within, ISO | involved in, IEA
- Wnt5a (Wnt family member 5A): involved in, ISO
- Mdm2 (MDM2 proto-oncogene): acts upstream of or within, ISO | involved in, IEA
- Tbx5 (T-box transcription factor 5): acts upstream of or within, ISO

Genes annotated directly: involved in, IEA; ISO (4):
Ank2, Gja5, Nphp3, Wnt11

Further genes annotated to more specific terms (15):
Cfc1, Hey2, Tbx20, Bmpr2, Smo, Acvr1, Sox4, Ccn1, Zfpm1, Notch2, Tgfb2, Gata4, Nsd2, Nkx2-5, Isl1
